Organism: Homo sapiens
Source: Human Phenotype Ontology gene annotations

Genes with this phenotype in their diseases (29):
- AGPAT2 (1-acylglycerol-3-phosphate O-acyltransferase 2): congenital generalized lipodystrophy type 1 (OMIM:608594)
- ATP6V1A (ATPase H+ transporting V1 subunit A): autosomal recessive cutis laxa type 2D (OMIM:617403, 3/3)
- ATP6V1E1 (ATPase H+ transporting V1 subunit E1): autosomal recessive cutis laxa type 2C (OMIM:617402)
- BSCL2 (BSCL2 lipid droplet biogenesis associated, seipin): congenital generalized lipodystrophy type 2 (OMIM:269700, 4/4); Progressive encephalopathy-severe neurodegeneration-lipodystrophy syndrome (ORPHA:363400, very frequent)
- CAV1 (caveolin 1): congenital generalized lipodystrophy type 3 (OMIM:612526); partial lipodystrophy, congenital cataracts, and neurodegeneration syndrome (OMIM:606721, 1/2)
- CYP27B1 (cytochrome P450 family 27 subfamily B member 1): vitamin D-dependent rickets, type 1A (OMIM:264700, 1/1)
- ERCC6 (ERCC excision repair 6, chromatin remodeling factor): Cockayne syndrome type 2 (OMIM:133540, 3/3)
- ERCC8 (ERCC excision repair 8, CSA ubiquitin ligase complex subunit): Cockayne syndrome type 1 (OMIM:216400)
- FBN1 (fibrillin 1): Marfan syndrome (OMIM:154700); progeroid and marfanoid aspect-lipodystrophy syndrome (OMIM:616914)
- FH (fumarate hydratase): fumaric aciduria (OMIM:606812)
- GNB2 (G protein subunit beta 2): neurodevelopmental disorder with hypotonia and dysmorphic facies (OMIM:619503, 1/12)
- H4C5 (H4 clustered histone 5): Tessadori-Van Haaften neurodevelopmental syndrome 3 (OMIM:619950, 1/17)
- IGF1R (insulin like growth factor 1 receptor): growth delay due to insulin-like growth factor I resistance (OMIM:270450)
- INSR (insulin receptor): Donohue syndrome (ORPHA:508, very frequent); Rabson-Mendenhall syndrome (ORPHA:769, frequent)
- KCNK9 (potassium two pore domain channel subfamily K member 9): Birk-Barel syndrome (OMIM:612292, 8/19)
- LEMD2 (LEM domain nuclear envelope protein 2): Marbach-Rustad progeroid syndrome (OMIM:619322, 1/2)
- LMNA (lamin A/C): Autosomal semi-dominant severe lipodystrophic laminopathy (ORPHA:280365, very frequent); familial partial lipodystrophy, Dunnigan type (OMIM:151660); mandibuloacral dysplasia with type A lipodystrophy (OMIM:248370, 9/9)
- PIK3R1 (phosphoinositide-3-kinase regulatory subunit 1): SHORT syndrome (OMIM:269880, 8/8)
- PLIN1 (perilipin 1): PLIN1-related familial partial lipodystrophy (ORPHA:280356, very frequent)
- POLR3A (RNA polymerase III subunit A): Wiedemann-Rautenstrauch syndrome (OMIM:264090, 3/3); Wiedemann-Rautenstrauch syndrome (ORPHA:3455, very frequent)
- PPARG (peroxisome proliferator activated receptor gamma): PPARG-related familial partial lipodystrophy (OMIM:604367)
- PTF1A (pancreas associated transcription factor 1a): permanent neonatal diabetes mellitus-pancreatic and cerebellar agenesis syndrome (OMIM:609069, 1/1)
- RBM28 (RNA binding motif protein 28): ANE syndrome (OMIM:612079)
- SLC25A24 (solute carrier family 25 member 24): Fontaine progeroid syndrome (OMIM:612289, 8/9); Progeroid syndrome, Petty type (ORPHA:2963, very frequent)
- SLC2A2 (solute carrier family 2 member 2): glycogen storage disease due to GLUT2 deficiency (OMIM:227810)
- SOX18 (SRY-box transcription factor 18): hypotrichosis-lymphedema-telangiectasia-renal defect syndrome (OMIM:137940)
- TGFB1 (transforming growth factor beta 1): Camurati-Engelmann disease (OMIM:131300)
- TGFB3 (transforming growth factor beta 3): Rienhoff syndrome (OMIM:615582, 2/2)
- TOP3A (DNA topoisomerase III alpha): microcephaly, growth restriction, and increased sister chromatid exchange 2 (OMIM:618097, 3/10)

Further genes annotated to more specific terms (4):
ZMPSTE24, NAA10, SKI, KCNJ6

Phenotype: Reduced subcutaneous adipose tissue
A reduced amount of fat tissue in the lowest layer of the integument. This feature can be appreciated by a reduced skinfold thickness.
Identifier: HP:0003758
Synonyms: Decreased subcutaneous adipose tissue; Decreased subcutaneous fat; Reduced fat tissue below the skin; Reduced subcutaneous fat; Scanty adipose tissue
Parent terms: is a Abnormality of subcutaneous fat tissue; is a Decreased adipose tissue
Child terms with annotated genes: Minimal subcutaneous fat (5); Decreased adipose tissue around neck (2)
